papillary thyroid carcinoma
Xenopus laevis, Alliance of Genome Resources disease annotations

A differentiated thyroid gland carcinoma that is characterized by the small mushroom shape of the tumor which has a stem attached to the epithelial layer and arises from the follicular cells of the thyroid gland.

Identifier: DOID:3969
Synonyms: familial nonmedullary thyroid cancer; nonmedullary thyroid carcinoma; NONMEDULLARY THYROID CARCINOMA, PAPILLARY; PACT; papillary carcinoma of the thyroid gland; papillary carcinoma of thyroid
Parent terms: is a differentiated high-grade thyroid carcinoma; is a papillary adenocarcinoma
Evidence codes: IEA electronic annotation

Associated genes (46):
- lef1.L (lymphoid enhancer binding factor 1 L homeolog): marker via orthology, IEA based on LEF1 (Hsa)
- kmt2d.S (lysine methyltransferase 2D S homeolog): implicated via orthology, IEA based on KMT2D (Hsa)
- braf.S (B-Raf proto-oncogene, serine/threonine kinase S homeolog): implicated via orthology, IEA based on BRAF (Hsa)
- cdh1.S (cadherin 1, type 1 S homeolog): marker via orthology, IEA based on CDH1 (Hsa)
- srgap1.L (SLIT-ROBO Rho GTPase activating protein 1 L homeolog): implicated via orthology, IEA based on SRGAP1 (Hsa)
- myc.L (MYC proto-oncogene, bHLH transcription factor L homeolog): marker via orthology, IEA based on MYC (Hsa)
- cat.2.S (catalase, gene 2 S homeolog): marker via orthology, IEA based on CAT (Hsa)
- foxe1.L (forkhead box E1 L homeolog): implicated via orthology, IEA based on FOXE1 (Hsa)
- myc.S (MYC proto-oncogene, bHLH transcription factor S homeolog): marker via orthology, IEA based on MYC (Hsa)
- brd4.S (bromodomain containing 4 S homeolog): marker via orthology, IEA based on BRD4 (Hsa)
- rap1gap.S (RAP1 GTPase activating protein S homeolog): marker via orthology, IEA based on RAP1GAP (Hsa)
- lef1.S (lymphoid enhancer binding factor 1 S homeolog): marker via orthology, IEA based on LEF1 (Hsa)
- wdr3.L (WD repeat domain 3 L homeolog): implicated via orthology, IEA based on WDR3 (Hsa)
- cat.L (catalase, gene 1 L homeolog): marker via orthology, IEA based on CAT (Hsa)
- cat.3.S (catalase, gene 3 S homeolog): marker via orthology, IEA based on CAT (Hsa)
- rxrg.S (retinoid X receptor gamma S homeolog): marker via orthology, IEA based on RXRG (Hsa)
- ccnd1.L (cyclin D1 L homeolog): marker via orthology, IEA based on CCND1 (Hsa)
- atm.L (ATM serine/threonine kinase L homeolog): implicated via orthology, IEA based on ATM (Hsa)
- cat.2.L (catalase, gene 2 L homeolog): marker via orthology, IEA based on CAT (Hsa)
- cat.3.L (catalase, gene 3 L homeolog): marker via orthology, IEA based on CAT (Hsa)
- habp2.L (hyaluronan binding protein 2 L homeolog): implicated via orthology, IEA based on HABP2 (Hsa)
- wdr3.S (WD repeat domain 3 S homeolog): implicated via orthology, IEA based on WDR3 (Hsa)
- runx3.S (RUNX family transcription factor 3 S homeolog): marker via orthology, IEA based on RUNX3 (Hsa)
- foxe1.S (forkhead box E1 S homeolog): implicated via orthology, IEA based on FOXE1 (Hsa)
- kmt2d.L (lysine methyltransferase 2D L homeolog): implicated via orthology, IEA based on KMT2D (Hsa)
- srgap1.S (SLIT-ROBO Rho GTPase activating protein 1 S homeolog): implicated via orthology, IEA based on SRGAP1 (Hsa)
- runx3.L (RUNX family transcription factor 3 L homeolog): marker via orthology, IEA based on RUNX3 (Hsa)
- tp53.S (tumor protein p53 S homeolog): implicated via orthology, IEA based on TP53 (Hsa)
- ctnnb1.S (catenin beta 1 S homeolog): marker via orthology, IEA based on CTNNB1 (Hsa)
- nras.L (neuroblastoma RAS viral (v-ras) oncogene homolog L homeolog): implicated via orthology, IEA based on NRAS (Hsa)
- ccnd1.S (cyclin D1 S homeolog): marker via orthology, IEA based on CCND1 (Hsa)
- minpp1.L (multiple inositol-polyphosphate phosphatase 1 L homeolog): implicated via orthology, IEA based on MINPP1 (Hsa)
- ctnnb1.L (catenin beta 1 L homeolog): marker via orthology, IEA based on CTNNB1 (Hsa)
- brd4.L (bromodomain containing 4 L homeolog): marker via orthology, IEA based on BRD4 (Hsa)
- rxrg.L (retinoid X receptor gamma L homeolog): marker via orthology, IEA based on RXRG (Hsa)
- rap1gap.L (RAP1 GTPase activating protein L homeolog): marker via orthology, IEA based on RAP1GAP (Hsa)
- tp53.L (tumor protein p53 L homeolog): implicated via orthology, IEA based on TP53 (Hsa)
- hras.L (HRas proto-oncogene, GTPase L homeolog): implicated via orthology, IEA based on HRAS (Hsa)
- cdh1.L (cadherin 1, type 1 L homeolog): marker via orthology, IEA based on CDH1 (Hsa)
- xrcc1.S (X-ray repair complementing defective repair in Chinese hamster cells 1 S homeolog): implicated via orthology, IEA based on XRCC1 (Hsa)
- minpp1.S (multiple inositol-polyphosphate phosphatase 1 S homeolog): implicated via orthology, IEA based on MINPP1 (Hsa)
- xrcc1.L (X-ray repair complementing defective repair in Chinese hamster cells 1 L homeolog): implicated via orthology, IEA based on XRCC1 (Hsa)
- braf.L (B-Raf proto-oncogene, serine/threonine kinase L homeolog): implicated via orthology, IEA based on BRAF (Hsa)
- cbx7.S (chromobox 7 S homeolog): marker via orthology, IEA based on CBX7 (Hsa)
- cbx7.L (chromobox 7 L homeolog): marker via orthology, IEA based on CBX7 (Hsa)
- nkx2-1.L (NK2 homeobox 1 L homeolog): implicated via orthology, IEA based on NKX2-1 (Hsa)
